Disease: infantile hypotonia with psychomotor retardation and characteristic facies-3
Species: Drosophila melanogaster
Database: Alliance of Genome Resources disease annotations
Description: An autosomal recessive intellectual developmental disorder characterized by very poor, if any, psychomotor development, poor speech, inability to walk independently and onset at birth or in early infancy that has material basis in homozygous or compound heterozygous mutation in the TBCK gene on chromosome 4q24.
Identifier: DOID:0060935
Synonyms: IHPRF3; SYNDROMIC INFANTILE ENCEPHALOPATHY; TBCK-RELATED CONDITION; TBCK-RELATED DISORDERS; TBCK-related intellectual disability syndrome
Parent terms: is a autosomal recessive intellectual developmental disorder; is a Infantile Hypotonia with Psychomotor Retardation and Characteristic Facies
Evidence codes: IEA electronic annotation

Associated genes (1):
- CG4041 (uncharacterized protein): implicated via orthology, IEA based on TBCK (Hsa)
